# negative regulation of miRNA processing (GO:1903799)

Organism: Mus musculus
Source: miEAA, GO Annotations indirect mature

microRNAs (7):
mmu-miR-1195, mmu-miR-1199-5p, mmu-miR-138-5p, mmu-miR-1954, mmu-miR-24-3p, mmu-miR-3089-5p, mmu-miR-544-3p
